Organism: Mus musculus
Source: miEAA, miRBase Seed family mature

microRNAs (1):
- mmu-miR-181d-3p

microRNA set: CCACCGG
